Phenotype: haploinsufficient (part 6 of 12)
Species: Saccharomyces cerevisiae S288C
Database: Saccharomyces Genome Database phenotype annotations
Description: The heterozygous diploid displays a decreased growth rate relative to a diploid that is homozygous wild type at that locus.
Identifier: APO:0000152
Parent terms: is a fitness
Child terms with annotated genes: haploinsufficient (NVP-BHS345) (21)
Aspect: observable

Genes whose perturbation gives this phenotype, continued:
- TRS130: null, heterozygous diploid, systematic mutation set PMID:29768403
- FMS1: null, heterozygous diploid, competitive growth, turbidostat growth in FPM medium, Relative growth score: -0.0064 PMID:22244311
- PCI8: null, heterozygous diploid, competitive growth, turbidostat growth in FPM medium, Relative growth score: -0.0028 PMID:22244311
- IMP2 (endopeptidase catalytic subunit): null, heterozygous diploid, competitive growth, turbidostat growth in FPM medium, Relative growth score: -0.0102 PMID:22244311
- CMG1: null, heterozygous diploid, competitive growth, turbidostat growth in FPM medium, Relative growth score: -0.0055 PMID:22244311
- HYR1: null, heterozygous diploid, competitive growth, turbidostat growth in FPM medium, Relative growth score: -0.0046 PMID:22244311
- YBR134W: null, heterozygous diploid, competitive growth, turbidostat growth in FPM medium, Relative growth score: -0.0044 PMID:22244311
- SEC63: null, heterozygous diploid, systematic mutation set PMID:29768403
- NFG1: null, heterozygous diploid, competitive growth, conditions that mimic Phase II of a batch fermentation (equi PMID:24040173
- MAK5: null, heterozygous diploid, systematic mutation set PMID:29768403
- YNL338W: null, heterozygous diploid, competitive growth, turbidostat growth in FPM medium, Relative growth score: -0.0028 PMID:22244311
- RPL26B: null, heterozygous diploid, competitive growth PMID:15716499; null, heterozygous diploid, competitive growth, turbidostat growth in FPM medium, Relative growth score: -0.0098 PMID:22244311
- GRE3: null, heterozygous diploid, competitive growth, turbidostat growth in FPM medium, Relative growth score: -0.0038 PMID:22244311
- FLO10: null, heterozygous diploid, competitive growth, turbidostat growth in FPM medium, Relative growth score: -0.0043 PMID:22244311
- DYN1: null, heterozygous diploid, competitive growth, turbidostat growth in FPM medium, Relative growth score: -0.0051 PMID:22244311
- GWT1: null, heterozygous diploid, competitive growth, turbidostat growth in FPM medium, Relative growth score: -0.003 PMID:22244311; null, heterozygous diploid, systematic mutation set PMID:29768403
- YJR124C: null, heterozygous diploid, competitive growth, turbidostat growth in FPM medium, Relative growth score: -0.0038 PMID:22244311
- DIM1: null, heterozygous diploid, systematic mutation set PMID:29768403
- UBP9: null, heterozygous diploid, competitive growth, turbidostat growth in FPM medium, Relative growth score: -0.0061 PMID:22244311
- ARG80: null, heterozygous diploid, competitive growth, turbidostat growth in FPM medium, Relative growth score: -0.0036 PMID:22244311
- SKM1: null, heterozygous diploid, competitive growth, conditions that mimic Phase I of a batch fermentation (equiv PMID:24040173
- HEM14: null, heterozygous diploid, competitive growth, turbidostat growth in FPM medium, Relative growth score: -0.0074 PMID:22244311
- YIR042C: null, heterozygous diploid, competitive growth, turbidostat growth in FPM medium, Relative growth score: -0.0037 PMID:22244311
- ECM16 (ATP-dependent RNA helicase ECM16): null, heterozygous diploid, systematic mutation set PMID:29768403
- YMC2: null, heterozygous diploid, competitive growth, turbidostat growth in FPM medium, Relative growth score: -0.0033 PMID:22244311
- RCH1: null, heterozygous diploid, competitive growth, turbidostat growth in FPM medium, Relative growth score: -0.0089 PMID:22244311
- RRP9: null, heterozygous diploid, competitive growth PMID:15716499; null, heterozygous diploid, competitive growth, turbidostat growth in FPM medium, Relative growth score: -0.0061 PMID:22244311; null, heterozygous diploid, systematic mutation set PMID:29768403
- BRN1: null, heterozygous diploid, competitive growth, turbidostat growth in FPM medium, Relative growth score: -0.0034 PMID:22244311
- MGE1: null, heterozygous diploid, systematic mutation set PMID:29768403
- KRE9: null, heterozygous diploid, systematic mutation set PMID:29768403
- PGS1: null, heterozygous diploid, systematic mutation set PMID:29768403
- FRE4: null, heterozygous diploid, competitive growth, conditions that mimic Phase I of a batch fermentation (equiv PMID:24040173
- NSA2: null, heterozygous diploid, systematic mutation set PMID:29768403
- SMC1: null, heterozygous diploid, competitive growth PMID:15716499; null, heterozygous diploid, systematic mutation set PMID:29768403
- RCE1 (CAAX prenyl protease): null, heterozygous diploid, competitive growth, turbidostat growth in FPM medium, Relative growth score: -0.0031 PMID:22244311
- CFT2 (cleavage polyadenylation factor subunit CFT2): null, heterozygous diploid, competitive growth PMID:15716499
- SIR1: null, heterozygous diploid, competitive growth, turbidostat growth in FPM medium, Relative growth score: -0.0079 PMID:22244311
- MFA1 (mating pheromone a): null, heterozygous diploid, competitive growth, turbidostat growth in FPM medium, Relative growth score: -0.0052 PMID:22244311
- QCR10: null, heterozygous diploid, competitive growth, turbidostat growth in FPM medium, Relative growth score: -0.0068 PMID:22244311
- APM2: null, heterozygous diploid, competitive growth, turbidostat growth in FPM medium, Relative growth score: -0.0051 PMID:22244311
- IFH1: null, heterozygous diploid, competitive growth, turbidostat growth in FPM medium, Relative growth score: -0.0031 PMID:22244311; null, heterozygous diploid, competitive growth, conditions that mimic Phase II of a batch fermentation (equi PMID:24040173
- DYS1: null, heterozygous diploid, systematic mutation set PMID:29768403
- SWM2: null, heterozygous diploid, competitive growth, turbidostat growth in FPM medium, Relative growth score: -0.0038 PMID:22244311
- GSC2 (1,3-beta-glucan synthase GSC2): null, heterozygous diploid, competitive growth, turbidostat growth in FPM medium, Relative growth score: -0.0027 PMID:22244311
- RPS24A (40S ribosomal protein eS24 RPS24A): null, heterozygous diploid, competitive growth PMID:15716499; null, heterozygous diploid, competitive growth, turbidostat growth in FPM medium, Relative growth score: -0.0247 PMID:22244311
- ATG15: null, heterozygous diploid, competitive growth, turbidostat growth in FPM medium, Relative growth score: -0.0165 PMID:22244311
- CPR2: null, heterozygous diploid, competitive growth, turbidostat growth in FPM medium, Relative growth score: -0.0039 PMID:22244311
- RCY1: null, heterozygous diploid, competitive growth, turbidostat growth in FPM medium, Relative growth score: -0.0029 PMID:22244311
- MKK2 (putative mitogen-activated protein kinase kinase MKK2): null, heterozygous diploid, competitive growth, conditions that mimic Phase II of a batch fermentation (equi PMID:24040173
- NPA3: null, heterozygous diploid, competitive growth, turbidostat growth in FPM medium, Relative growth score: -0.0029 PMID:22244311; null, heterozygous diploid, competitive growth, conditions that mimic Phase I of a batch fermentation (equiv PMID:24040173
- MED8: null, heterozygous diploid, competitive growth, turbidostat growth in FPM medium, Relative growth score: -0.0081 PMID:22244311; null, heterozygous diploid, systematic mutation set PMID:29768403
- OKP1: null, heterozygous diploid, systematic mutation set PMID:29768403
- YIL102C: null, heterozygous diploid, competitive growth, turbidostat growth in FPM medium, Relative growth score: -0.0296 PMID:22244311
- RNH1: null, heterozygous diploid, competitive growth, turbidostat growth in FPM medium, Relative growth score: -0.005 PMID:22244311
- RPL3: null, heterozygous diploid, competitive growth, turbidostat growth in FPM medium, Relative growth score: -0.0027 PMID:22244311
- RPA135 (DNA-directed RNA polymerase I core subunit RPA135): null, heterozygous diploid, systematic mutation set PMID:29768403
- PRP11: null, heterozygous diploid, competitive growth PMID:15716499; null, heterozygous diploid, competitive growth, turbidostat growth in FPM medium, Relative growth score: -0.0268 PMID:22244311; null, heterozygous diploid, systematic mutation set PMID:29768403
- ERV2 (flavin-linked sulfhydryl oxidase): null, heterozygous diploid, competitive growth, turbidostat growth in FPM medium, Relative growth score: -0.0021 PMID:22244311
- TRS20: null, heterozygous diploid, systematic mutation set PMID:29768403
- MNR2: null, heterozygous diploid, competitive growth, turbidostat growth in FPM medium, Relative growth score: -0.0068 PMID:22244311
- TYE7: null, heterozygous diploid, competitive growth, turbidostat growth in FPM medium, Relative growth score: -0.0039 PMID:22244311; null, heterozygous diploid, competitive growth, conditions that mimic Phase II of a batch fermentation (equi PMID:24040173
- ISN1: null, heterozygous diploid, competitive growth, conditions that mimic Phase I of a batch fermentation (equiv PMID:24040173
- YOL159C-A: null, heterozygous diploid, competitive growth, conditions that mimic Phase II of a batch fermentation (equi PMID:24040173
- LIP1: null, heterozygous diploid, systematic mutation set PMID:29768403
- RPA14: null, heterozygous diploid, competitive growth, turbidostat growth in FPM medium, Relative growth score: -0.0339 PMID:22244311
- SLS1: null, heterozygous diploid, competitive growth, turbidostat growth in FPM medium, Relative growth score: -0.0038 PMID:22244311
- LSC1: null, heterozygous diploid, competitive growth, turbidostat growth in FPM medium, Relative growth score: -0.0029 PMID:22244311
- YOL160W: null, heterozygous diploid, competitive growth, turbidostat growth in FPM medium, Relative growth score: -0.0041 PMID:22244311
- SLH1: null, heterozygous diploid, competitive growth, turbidostat growth in FPM medium, Relative growth score: -0.0039 PMID:22244311
- RPL32: null, heterozygous diploid, competitive growth, turbidostat growth in FPM medium, Relative growth score: -0.0149 PMID:22244311; null, heterozygous diploid, systematic mutation set PMID:29768403
- YMR209C (uncharacterized protein): null, heterozygous diploid, competitive growth, turbidostat growth in FPM medium, Relative growth score: -0.0046 PMID:22244311
- ERG26: null, heterozygous diploid, systematic mutation set PMID:29768403
- YDR467C: null, heterozygous diploid, competitive growth, turbidostat growth in FPM medium, Relative growth score: -0.0072 PMID:22244311
- SMP1: null, heterozygous diploid, competitive growth, turbidostat growth in FPM medium, Relative growth score: -0.0049 PMID:22244311
- POF1: null, heterozygous diploid, competitive growth, turbidostat growth in FPM medium, Relative growth score: -0.004 PMID:22244311
- RPS16A: null, heterozygous diploid, competitive growth PMID:15716499; null, heterozygous diploid, competitive growth, turbidostat growth in FPM medium, Relative growth score: -0.0115 PMID:22244311
- MCM3: null, heterozygous diploid, systematic mutation set PMID:29768403
- RET2: null, heterozygous diploid, systematic mutation set PMID:29768403
- GPI13: null, heterozygous diploid, competitive growth, turbidostat growth in FPM medium, Relative growth score: -0.0057 PMID:22244311; null, heterozygous diploid, systematic mutation set PMID:29768403
- YBL029W: null, heterozygous diploid, competitive growth, turbidostat growth in FPM medium, Relative growth score: -0.0043 PMID:22244311
- RRI2: null, heterozygous diploid, competitive growth, conditions that mimic Phase I of a batch fermentation (equiv PMID:24040173
- YJL215C: null, heterozygous diploid, competitive growth, turbidostat growth in FPM medium, Relative growth score: -0.005 PMID:22244311
- HPT1: null, heterozygous diploid, competitive growth, conditions that mimic Phase I of a batch fermentation (equiv PMID:24040173
- YGR242W: null, heterozygous diploid, competitive growth, turbidostat growth in FPM medium, Relative growth score: -0.0061 PMID:22244311; null, heterozygous diploid, competitive growth, conditions that mimic Phase I of a batch fermentation (equiv PMID:24040173
- YPT53: null, heterozygous diploid, competitive growth, turbidostat growth in FPM medium, Relative growth score: -0.0038 PMID:22244311
- YPR136C: null, heterozygous diploid, competitive growth, turbidostat growth in FPM medium, Relative growth score: -0.0075 PMID:22244311; null, heterozygous diploid, systematic mutation set PMID:29768403
- SET6: null, heterozygous diploid, competitive growth, turbidostat growth in FPM medium, Relative growth score: -0.0053 PMID:22244311
- HES1: null, heterozygous diploid, competitive growth, turbidostat growth in FPM medium, Relative growth score: -0.0049 PMID:22244311
- KIN28: null, heterozygous diploid, systematic mutation set PMID:29768403
- CPA2: null, heterozygous diploid, competitive growth, turbidostat growth in FPM medium, Relative growth score: -0.0038 PMID:22244311
- PSA1: null, heterozygous diploid, systematic mutation set PMID:29768403
- ASI2: null, heterozygous diploid, competitive growth, turbidostat growth in FPM medium, Relative growth score: -0.0029 PMID:22244311
- RPL25: null, heterozygous diploid, competitive growth PMID:15716499; null, heterozygous diploid, competitive growth, conditions that mimic Phase I of a batch fermentation (equiv PMID:24040173; null, heterozygous diploid, systematic mutation set PMID:29768403
- WHI5: null, heterozygous diploid, competitive growth, turbidostat growth in FPM medium, Relative growth score: -0.0054 PMID:22244311
- FZO1: null, heterozygous diploid, competitive growth, turbidostat growth in FPM medium, Relative growth score: -0.0037 PMID:22244311
- MSC2: null, heterozygous diploid, competitive growth, turbidostat growth in FPM medium, Relative growth score: -0.0033 PMID:22244311
- YPR064W: null, heterozygous diploid, competitive growth, turbidostat growth in FPM medium, Relative growth score: -0.0024 PMID:22244311
- BRR6: null, heterozygous diploid, systematic mutation set PMID:29768403
- CTS1: null, heterozygous diploid, competitive growth, turbidostat growth in FPM medium, Relative growth score: -0.0157 PMID:22244311
- GLE1: null, heterozygous diploid, systematic mutation set PMID:29768403
- STT3: null, heterozygous diploid, competitive growth, turbidostat growth in FPM medium, Relative growth score: -0.0033 PMID:22244311
- BIL1: null, heterozygous diploid, competitive growth, turbidostat growth in FPM medium, Relative growth score: -0.0058 PMID:22244311
- SRP14: null, heterozygous diploid, systematic mutation set PMID:29768403
- MEX67: null, heterozygous diploid, competitive growth PMID:15716499; null, heterozygous diploid, systematic mutation set PMID:29768403
- YJR018W: null, heterozygous diploid, competitive growth, turbidostat growth in FPM medium, Relative growth score: -0.0053 PMID:22244311
- BRP1: null, heterozygous diploid, competitive growth, turbidostat growth in FPM medium, Relative growth score: -0.004 PMID:22244311
- MRP20: null, heterozygous diploid, competitive growth PMID:15716499
- BUR6 (negative cofactor 2 transcription regulator complex subunit BUR6): null, heterozygous diploid, systematic mutation set PMID:29768403
- JSN1: null, heterozygous diploid, competitive growth, turbidostat growth in FPM medium, Relative growth score: -0.0044 PMID:22244311
- PRP6: null, heterozygous diploid, competitive growth, turbidostat growth in FPM medium, Relative growth score: -0.0036 PMID:22244311
- ECM34: null, heterozygous diploid, competitive growth, turbidostat growth in FPM medium, Relative growth score: -0.0033 PMID:22244311
- PRR1: null, heterozygous diploid, competitive growth, turbidostat growth in FPM medium, Relative growth score: -0.0034 PMID:22244311
- MKK1: null, heterozygous diploid, competitive growth, turbidostat growth in FPM medium, Relative growth score: -0.0032 PMID:22244311
- ALD5: null, heterozygous diploid, competitive growth, turbidostat growth in FPM medium, Relative growth score: -0.0038 PMID:22244311
- AFG3 (AAA family ATPase AFG3): null, heterozygous diploid, competitive growth, turbidostat growth in FPM medium, Relative growth score: -0.004 PMID:22244311
- SKI7: null, heterozygous diploid, competitive growth, turbidostat growth in FPM medium, Relative growth score: -0.0024 PMID:22244311
- CCL1: null, heterozygous diploid, competitive growth, turbidostat growth in FPM medium, Relative growth score: -0.0159 PMID:22244311
- RPL12A: null, heterozygous diploid, competitive growth PMID:15716499; null, heterozygous diploid, competitive growth, turbidostat growth in FPM medium, Relative growth score: -0.0179 PMID:22244311
- SSK1 (mitogen-activated protein kinase kinase kinase SSK1): null, heterozygous diploid, competitive growth, turbidostat growth in FPM medium, Relative growth score: -0.0102 PMID:22244311
- UGO1: null, heterozygous diploid, competitive growth, turbidostat growth in FPM medium, Relative growth score: -0.0074 PMID:22244311
- ZRT3: null, heterozygous diploid, competitive growth, turbidostat growth in FPM medium, Relative growth score: -0.0025 PMID:22244311
- SNF4: null, heterozygous diploid, competitive growth, turbidostat growth in FPM medium, Relative growth score: -0.0043 PMID:22244311
- RPS31: null, heterozygous diploid, competitive growth PMID:15716499; null, heterozygous diploid, competitive growth, turbidostat growth in FPM medium, Relative growth score: -0.007 PMID:22244311
- PUF3: null, heterozygous diploid, competitive growth, turbidostat growth in FPM medium, Relative growth score: -0.0058 PMID:22244311
- KRI1: null, heterozygous diploid, systematic mutation set PMID:29768403
- RIM20: null, heterozygous diploid, competitive growth, turbidostat growth in FPM medium, Relative growth score: -0.0044 PMID:22244311
- GOR1: null, heterozygous diploid, competitive growth, turbidostat growth in FPM medium, Relative growth score: -0.0025 PMID:22244311
- YUH1: null, heterozygous diploid, competitive growth, conditions that mimic Phase I of a batch fermentation (equiv PMID:24040173
- ARC40: null, heterozygous diploid, competitive growth, conditions that mimic Phase I of a batch fermentation (equiv PMID:24040173; null, heterozygous diploid, systematic mutation set PMID:29768403
- NAM7 (ATP-dependent RNA helicase NAM7): null, heterozygous diploid, competitive growth, turbidostat growth in FPM medium, Relative growth score: -0.0033 PMID:22244311
- GTT1: null, heterozygous diploid, competitive growth, turbidostat growth in FPM medium, Relative growth score: -0.0032 PMID:22244311
- FSF1: null, heterozygous diploid, competitive growth, turbidostat growth in FPM medium, Relative growth score: -0.003 PMID:22244311
- SIA1: null, heterozygous diploid, competitive growth, turbidostat growth in FPM medium, Relative growth score: -0.0053 PMID:22244311
- BDH2: null, heterozygous diploid, competitive growth, turbidostat growth in FPM medium, Relative growth score: -0.008 PMID:22244311
- LEO1: null, heterozygous diploid, competitive growth, turbidostat growth in FPM medium, Relative growth score: -0.0041 PMID:22244311
- GPI10: null, heterozygous diploid, systematic mutation set PMID:29768403
- ADH7: null, heterozygous diploid, competitive growth, turbidostat growth in FPM medium, Relative growth score: -0.0057 PMID:22244311
- ALT1: null, heterozygous diploid, competitive growth, turbidostat growth in FPM medium, Relative growth score: -0.0026 PMID:22244311
- GPG1: null, heterozygous diploid, competitive growth, turbidostat growth in FPM medium, Relative growth score: -0.0024 PMID:22244311
- CYT1: null, heterozygous diploid, competitive growth, conditions that mimic Phase I of a batch fermentation (equiv PMID:24040173
- BSP1: null, heterozygous diploid, competitive growth, conditions that mimic Phase I of a batch fermentation (equiv PMID:24040173
- RPB5: null, heterozygous diploid, competitive growth PMID:15716499; null, heterozygous diploid, competitive growth, turbidostat growth in FPM medium, Relative growth score: -0.0349 PMID:22244311; null, heterozygous diploid, systematic mutation set PMID:29768403
- UTP13: null, heterozygous diploid, competitive growth PMID:15716499; null, heterozygous diploid, competitive growth, turbidostat growth in FPM medium, Relative growth score: -0.0049 PMID:22244311; null, heterozygous diploid, systematic mutation set PMID:29768403
- CAL4: null, heterozygous diploid, competitive growth, turbidostat growth in FPM medium, Relative growth score: -0.0035 PMID:22244311
- HOR7: null, heterozygous diploid, competitive growth, conditions that mimic Phase II of a batch fermentation (equi PMID:24040173
- ACL1: null, heterozygous diploid, competitive growth, turbidostat growth in FPM medium, Relative growth score: -0.0158 PMID:22244311
- YGR035C (uncharacterized protein): null, heterozygous diploid, competitive growth, turbidostat growth in FPM medium, Relative growth score: -0.0061 PMID:22244311
- YKL136W: null, heterozygous diploid, competitive growth, turbidostat growth in FPM medium, Relative growth score: -0.006 PMID:22244311
- MRPL19: null, heterozygous diploid, competitive growth, turbidostat growth in FPM medium, Relative growth score: -0.0053 PMID:22244311
- CAD1: null, heterozygous diploid, competitive growth, turbidostat growth in FPM medium, Relative growth score: -0.0024 PMID:22244311
- NDD1: null, heterozygous diploid, systematic mutation set PMID:29768403
- CYM1: null, heterozygous diploid, competitive growth, turbidostat growth in FPM medium, Relative growth score: -0.0022 PMID:22244311
- RTR2 (putative protein-serine/threonine phosphatase): null, heterozygous diploid, competitive growth, turbidostat growth in FPM medium, Relative growth score: -0.0047 PMID:22244311
- QRI5: null, heterozygous diploid, competitive growth, turbidostat growth in FPM medium, Relative growth score: -0.0026 PMID:22244311
- PEF1: null, heterozygous diploid, competitive growth, turbidostat growth in FPM medium, Relative growth score: -0.0034 PMID:22244311
- YMR254C: null, heterozygous diploid, competitive growth, turbidostat growth in FPM medium, Relative growth score: -0.0039 PMID:22244311
- YGR259C: null, heterozygous diploid, competitive growth, turbidostat growth in FPM medium, Relative growth score: -0.0111 PMID:22244311
- ATP22: null, heterozygous diploid, competitive growth, conditions that mimic Phase II of a batch fermentation (equi PMID:24040173
- RPT3: null, heterozygous diploid, competitive growth PMID:15716499; null, heterozygous diploid, competitive growth, turbidostat growth in FPM medium, Relative growth score: -0.0125 PMID:22244311; null, heterozygous diploid, systematic mutation set PMID:29768403
- EXO70: null, heterozygous diploid, competitive growth, turbidostat growth in FPM medium, Relative growth score: -0.0043 PMID:22244311; null, heterozygous diploid, systematic mutation set PMID:29768403
- TRM3: null, heterozygous diploid, competitive growth, turbidostat growth in FPM medium, Relative growth score: -0.0023 PMID:22244311
- VMA13: unspecified, heterozygous diploid PMID:17234635
- YDL152W: null, heterozygous diploid, competitive growth, turbidostat growth in FPM medium, Relative growth score: -0.0105 PMID:22244311; null, heterozygous diploid, systematic mutation set PMID:29768403
- OST6: null, heterozygous diploid, competitive growth, turbidostat growth in FPM medium, Relative growth score: -0.0054 PMID:22244311
- CSM4 (Csm4p): null, heterozygous diploid, competitive growth, turbidostat growth in FPM medium, Relative growth score: -0.0032 PMID:22244311
- GCN20 (putative AAA family ATPase GCN20): null, heterozygous diploid, competitive growth, turbidostat growth in FPM medium, Relative growth score: -0.0033 PMID:22244311
- MRN1: null, heterozygous diploid, competitive growth, conditions that mimic Phase II of a batch fermentation (equi PMID:24040173
- PAL2: null, heterozygous diploid, competitive growth, turbidostat growth in FPM medium, Relative growth score: -0.0049 PMID:22244311
- DED81: null, heterozygous diploid, systematic mutation set PMID:29768403
- RRT12: null, heterozygous diploid, competitive growth, turbidostat growth in FPM medium, Relative growth score: -0.0162 PMID:22244311; null, heterozygous diploid, competitive growth, conditions that mimic Phase II of a batch fermentation (equi PMID:24040173
- YEF3 (translation elongation factor EF-3): null, heterozygous diploid, competitive growth PMID:15716499; null, heterozygous diploid, competitive growth, turbidostat growth in FPM medium, Relative growth score: -0.0072 PMID:22244311; null, heterozygous diploid, systematic mutation set PMID:29768403
- HGH1: null, heterozygous diploid, competitive growth, turbidostat growth in FPM medium, Relative growth score: -0.0028 PMID:22244311
- TFC3 (transcription factor TFIIIC subunit TFC3): null, heterozygous diploid, competitive growth, turbidostat growth in FPM medium, Relative growth score: -0.006 PMID:22244311
- ESF1: null, heterozygous diploid, competitive growth, turbidostat growth in FPM medium, Relative growth score: -0.0022 PMID:22244311
- CEG1: null, heterozygous diploid, competitive growth, turbidostat growth in FPM medium, Relative growth score: -0.0095 PMID:22244311
- ARN1: null, heterozygous diploid, competitive growth, turbidostat growth in FPM medium, Relative growth score: -0.004 PMID:22244311
- FYV12: null, heterozygous diploid, competitive growth, turbidostat growth in FPM medium, Relative growth score: -0.0065 PMID:22244311
- TIR2: null, heterozygous diploid, competitive growth, turbidostat growth in FPM medium, Relative growth score: -0.0064 PMID:22244311
- YBL036C: null, heterozygous diploid, competitive growth, turbidostat growth in FPM medium, Relative growth score: -0.0055 PMID:22244311
- YFR018C (uncharacterized protein): null, heterozygous diploid, competitive growth, turbidostat growth in FPM medium, Relative growth score: -0.0033 PMID:22244311
- ITC1: null, heterozygous diploid, competitive growth, turbidostat growth in FPM medium, Relative growth score: -0.0032 PMID:22244311
- GFA1: null, heterozygous diploid, systematic mutation set PMID:29768403
- YKT6: null, heterozygous diploid, competitive growth, turbidostat growth in FPM medium, Relative growth score: -0.0047 PMID:22244311
- SME1: null, heterozygous diploid, systematic mutation set PMID:29768403
- CDC26: null, heterozygous diploid, competitive growth, turbidostat growth in FPM medium, Relative growth score: -0.0037 PMID:22244311
- YGR182C: null, heterozygous diploid, competitive growth, turbidostat growth in FPM medium, Relative growth score: -0.0025 PMID:22244311
- NUG1: null, heterozygous diploid, systematic mutation set PMID:29768403
- YDL242W: null, heterozygous diploid, competitive growth, turbidostat growth in FPM medium, Relative growth score: -0.0026 PMID:22244311
- UTP5: null, heterozygous diploid, competitive growth, turbidostat growth in FPM medium, Relative growth score: -0.0121 PMID:22244311
- DTR1: null, heterozygous diploid, competitive growth, turbidostat growth in FPM medium, Relative growth score: -0.0038 PMID:22244311
- UTR2: null, heterozygous diploid, competitive growth, turbidostat growth in FPM medium, Relative growth score: -0.0044 PMID:22244311
- SMC5: null, heterozygous diploid, systematic mutation set PMID:29768403
- PWP2: null, heterozygous diploid, competitive growth PMID:15716499; null, heterozygous diploid, systematic mutation set PMID:29768403
- YIL059C: null, heterozygous diploid, competitive growth, turbidostat growth in FPM medium, Relative growth score: -0.0036 PMID:22244311
- YOR111W: null, heterozygous diploid, competitive growth, turbidostat growth in FPM medium, Relative growth score: -0.0029 PMID:22244311
- SHO1: null, heterozygous diploid, competitive growth, turbidostat growth in FPM medium, Relative growth score: -0.0055 PMID:22244311
- RIO2: null, heterozygous diploid, systematic mutation set PMID:29768403
- HEH2: null, heterozygous diploid, competitive growth, turbidostat growth in FPM medium, Relative growth score: -0.0143 PMID:22244311
- FMP40: null, heterozygous diploid, competitive growth, conditions that mimic Phase II of a batch fermentation (equi PMID:24040173
- ORM2: null, heterozygous diploid, competitive growth, turbidostat growth in FPM medium, Relative growth score: -0.0142 PMID:22244311
- YAR1: null, heterozygous diploid, competitive growth, conditions that mimic Phase I of a batch fermentation (equiv PMID:24040173
- STE11: null, heterozygous diploid, competitive growth, turbidostat growth in FPM medium, Relative growth score: -0.0042 PMID:22244311
- SRB4: null, heterozygous diploid, competitive growth, turbidostat growth in FPM medium, Relative growth score: -0.0147 PMID:22244311; null, heterozygous diploid, systematic mutation set PMID:29768403
- RPL27A: null, heterozygous diploid, competitive growth PMID:15716499; null, heterozygous diploid, competitive growth, turbidostat growth in FPM medium, Relative growth score: -0.037 PMID:22244311
- YRB2: null, heterozygous diploid, systematic mutation set PMID:29768403
- YDR413C: null, heterozygous diploid, systematic mutation set PMID:29768403
- SRC1: null, heterozygous diploid, competitive growth, turbidostat growth in FPM medium, Relative growth score: -0.0075 PMID:22244311
- SEC23: null, heterozygous diploid, competitive growth PMID:15716499; null, heterozygous diploid, competitive growth, turbidostat growth in FPM medium, Relative growth score: -0.02 PMID:22244311; null, heterozygous diploid, systematic mutation set PMID:29768403
- ADE13: null, heterozygous diploid, competitive growth, turbidostat growth in FPM medium, Relative growth score: -0.0029 PMID:22244311; null, heterozygous diploid, systematic mutation set PMID:29768403
- TEF4: null, heterozygous diploid, competitive growth, turbidostat growth in FPM medium, Relative growth score: -0.0032 PMID:22244311
- HDA2: null, heterozygous diploid, competitive growth, turbidostat growth in FPM medium, Relative growth score: -0.0049 PMID:22244311
